# FOSCARNET SODIUM

Organism: Homo sapiens
Source: DSigDB
Evidence: approved drug, PubChem bioassay activity

Targets (1):
- ESR1 (estrogen receptor 1): Potency 4.2163 uM; Potency 7.5624 uM; Ratio Potency (uM) 10.27 uM
